# cellular response to hydrogen peroxide

Organism: Canis lupus familiaris
Source: Gene Ontology annotations
Aspect: biological process
Evidence codes: IBA biological aspect of ancestor; IEA electronic annotation; ISS sequence or structural similarity

Any process that results in a change in state or activity of a cell (in terms of movement, secretion, enzyme production, gene expression, etc.) as a result of a hydrogen peroxide (H2O2) stimulus.

Genes annotated directly (3):
- AQP1 (aquaporin 1): involved in, ISS; IEA
- OSER1 (oxidative stress responsive serine rich 1): involved in, IBA; IEA
- PPIF (peptidylprolyl isomerase F): involved in, IBA; IEA

Genes annotated directly: involved in, IEA (21):
RELA, MAPK13, MAPK7, RHOB, EDN1, NET1, SETX, ZNF580, MAP3K5, ANKZF1, PRKCD, PPEF2, HDAC6, ABL1, ECT2, RPS3, IL6, TRPA1, NFE2L2, TRPM2, FABP1

Further genes annotated to more specific terms (1):
- CAT (catalase)

Identifier: GO:0070301
Parent terms: is a cellular response to reactive oxygen species; is a response to hydrogen peroxide
Child terms with annotated genes: cellular detoxification of hydrogen peroxide (1)
